let-7
Sus scrofa, miEAA, miRBase Family precursor

microRNAs (10):
- ssc-let-7i
- ssc-let-7e
- ssc-let-7a-1
- ssc-let-7c
- ssc-let-7a-2
- ssc-let-7f-1
- ssc-let-7d
- ssc-let-7f-2
- ssc-let-7g
- ssc-mir-98
